# regulation of regulated secretory pathway

Organism: Homo sapiens
Source: miEAA, miRPathDB GO Biological process mature

microRNAs (1):
hsa-miR-378a-3p
